Organism: Homo sapiens
Source: Harmonizome dataset HMDB Metabolites of Enzymes
Set type: metabolite
Association: protein-metabolite associations by manual literature curation
Measurement: association by literature curation

Genes (34):
- APOA1 (apolipoprotein A1)
- APOA5 (apolipoprotein A5)
- PNLIPRP1 (pancreatic lipase related protein 1)
- LPL (lipoprotein lipase)
- DGAT1 (diacylglycerol O-acyltransferase 1)
- LIPA (lipase A, lysosomal acid type)
- CES1 (carboxylesterase 1)
- CETP (cholesteryl ester transfer protein)
- MOGAT1 (monoacylglycerol O-acyltransferase 1)
- PNPLA3 (patatin like domain 3, 1-acylglycerol-3-phosphate O-acyltransferase)
- LIPC (lipase C, hepatic type)
- PNLIPRP2 (pancreatic lipase related protein 2 (gene/pseudogene))
- MGLL (monoglyceride lipase)
- SLC27A1 (solute carrier family 27 member 1)
- PLB1 (phospholipase B1)
- APOB (apolipoprotein B)
- PNLIP (pancreatic lipase)
- CEL (carboxyl ester lipase)
- PNPLA4 (patatin like domain 4, phospholipase and triacylglycerol lipase)
- MTTP (microsomal triglyceride transfer protein)
- APOA4 (apolipoprotein A4)
- MOGAT2 (monoacylglycerol O-acyltransferase 2)
- CPT2 (carnitine palmitoyltransferase 2)
- DGAT2 (diacylglycerol O-acyltransferase 2)
- CD36 (CD36 molecule (CD36 blood group))
- LIPG (lipase G, endothelial type)
- MOGAT3 (monoacylglycerol O-acyltransferase 3)
- APOE (apolipoprotein E)
- LIPF (lipase F, gastric type)
- APOC3 (apolipoprotein C3)
- CPT1B (carnitine palmitoyltransferase 1B)
- LIPE (lipase E, hormone sensitive type)
- CPT1A (carnitine palmitoyltransferase 1A)
- P4HB (prolyl 4-hydroxylase subunit beta)

Gene list: TG(16:0/22:5(4Z,7Z,10Z,13Z,16Z)/20:4(8Z,11Z,14Z,17Z))
Link: http://www.hmdb.ca/metabolites/HMDB44468
